Gene list: Spleen (part 1 of 5)
Species: Homo sapiens
Database: Enrichr library Jensen TISSUES
Set type: genes or proteins expressed in a tissue or cell type
Resource: http://tissues.jensenlab.org/

Genes (14911):
61E3, A-575C2, A1BG, A2A3Q1, A2BGT6, A2M, A4D104, A4GALT, A6NFM0, A8MUH5, A8MW02, A8MZ04, AAAS, AACS, AADAC, AADAT, AAGAB, AAK1, AAMDC, AAMP, AAR2, AARD, AARS1, AARS2, AASDH,
AASDHPPT, AASS, AATF, ABAT, ABCA1, ABCA10, ABCA12, ABCA2, ABCA3, ABCA5, ABCA6, ABCA7, ABCA8, ABCA9, ABCB1, ABCB10, ABCB4, ABCB7, ABCB8, ABCB9, ABCC1, ABCC10, ABCC11, ABCC3, ABCC4,
ABCC5, ABCC8, ABCC9, ABCD1, ABCD2, ABCD3, ABCD4, ABCE1, ABCF1, ABCF2, ABCF3, ABCG1, ABCG2, ABCG4, ABCG8, ABHD1, ABHD10, ABHD11, ABHD12, ABHD13, ABHD14B, ABHD15, ABHD16B, ABHD17A, ABHD17B,
ABHD17C, ABHD18, ABHD2, ABHD3, ABHD4, ABHD5, ABHD6, ABHD8, ABI1, ABI2, ABI3, ABI3BP, ABITRAM, ABL1, ABL2, ABLIM1, ABLIM2, ABLIM3, ABR, ABRA, ABRACL, ABRAXAS1, ABRAXAS2, ABT1, ABTB1,
ABTB2, AC002321, AC026703, AC092811, AC145212, ACAA1, ACAA2, ACACA, ACACB, ACAD10, ACAD11, ACAD8, ACAD9, ACADL, ACADM, ACADS, ACADSB, ACADVL, ACAP1, ACAP2, ACAP3, ACAT1, ACAT2, ACBD3, ACBD4,
ACBD5, ACBD6, ACCS, ACCSL, ACD, ACE, ACER2, ACER3, ACHE, ACIN1, ACKR1, ACKR2, ACKR3, ACKR4, ACKR5, ACLY, ACMSD, ACO1, ACO2, ACOD1, ACOT1, ACOT12, ACOT13, ACOT2, ACOT4,
ACOT7, ACOT8, ACOT9, ACOX1, ACOX2, ACOX3, ACOXL, ACP1, ACP2, ACP3, ACP5, ACP6, ACP7, ACRBP, ACSBG1, ACSF2, ACSF3, ACSL1, ACSL3, ACSL4, ACSL5, ACSL6, ACSM3, ACSM5, ACSS1,
ACSS2, ACSS3, ACTA1, ACTA2, ACTB, ACTBL2, ACTC1, ACTG1, ACTG2, ACTL6A, ACTL7A, ACTL8, ACTL9, ACTMAP, ACTN1, ACTN2, ACTN4, ACTR10, ACTR1A, ACTR1B, ACTR2, ACTR3, ACTR3B, ACTR3C, ACTR5,
ACTR6, ACTR8, ACVR1, ACVR1B, ACVR1C, ACVR2A, ACVR2B, ACVRL1, ACY1, ACYP1, ACYP2, ADA, ADA2, ADAD1, ADAM10, ADAM12, ADAM15, ADAM17, ADAM19, ADAM20, ADAM22, ADAM23, ADAM28, ADAM29, ADAM32,
ADAM33, ADAM7, ADAM8, ADAM9, ADAMDEC1, ADAMTS1, ADAMTS10, ADAMTS12, ADAMTS13, ADAMTS14, ADAMTS2, ADAMTS20, ADAMTS3, ADAMTS4, ADAMTS5, ADAMTS6, ADAMTS7, ADAMTS9, ADAMTSL2, ADAMTSL3, ADAMTSL4, ADAMTSL5, ADAP2, ADAR, ADARB1,
ADARB2, ADAT1, ADAT2, ADAT3, ADCK1, ADCK2, ADCK5, ADCY1, ADCY10, ADCY2, ADCY3, ADCY4, ADCY5, ADCY6, ADCY7, ADCY8, ADCY9, ADD1, ADD2, ADD3, ADGRA2, ADGRA3, ADGRB1, ADGRB2, ADGRB3,
ADGRD1, ADGRE1, ADGRE2, ADGRE3, ADGRE5, ADGRF3, ADGRF4, ADGRF5, ADGRG1, ADGRG2, ADGRG3, ADGRG4, ADGRG5, ADGRG6, ADGRG7, ADGRL1, ADGRL2, ADGRL3, ADGRL4, ADH1A, ADH1B, ADH4, ADH5, ADHFE1, ADI1,
ADIG, ADIPOR1, ADIPOR2, ADIRF, ADISSP, ADK, ADM, ADM5, ADNP, ADNP2, ADO, ADORA1, ADORA2A, ADORA3, ADPGK, ADPRH, ADPRM, ADPRS, ADRA1A, ADRA1B, ADRA2A, ADRA2B, ADRA2C, ADRB1, ADRB2,
ADRM1, ADSL, ADSS1, ADSS2, ADTRP, AEBP1, AEBP2, AEN, AF131215, AFAP1, AFAP1L1, AFAP1L2, AFDN, AFF1, AFF2, AFF3, AFF4, AFG1L, AFG2A, AFG2B, AFG3L2, AFMID, AFP, AFTPH, AGA,
AGAP1, AGAP2, AGAP3, AGAP4, AGAP5, AGAP6, AGAP7P, AGBL2, AGBL3, AGBL5, AGER, AGFG1, AGFG2, AGGF1, AGK, AGL, AGMAT, AGMO, AGO1, AGO2, AGO3, AGO4, AGPAT1, AGPAT2, AGPAT3,
AGPAT4, AGPAT5, AGPS, AGRN, AGT, AGTPBP1, AGTR1, AGTRAP, AHCTF1, AHCY, AHCYL1, AHCYL2, AHDC1, AHI1, AHNAK, AHNAK2, AHR, AHSA1, AHSA2P, AHSG, AIDA, AIF1, AIF1L, AIFM1, AIFM2,
AIFM3, AIG1, AIM2, AIMP1, AIMP2, AIP, AIRE, AIRIM, AJAP1, AJUBA, AK1, AK2, AK3, AK4, AK5, AK7, AK8, AK9, AKAP1, AKAP10, AKAP11, AKAP12, AKAP13, AKAP17A, AKAP19,
AKAP3, AKAP5, AKAP6, AKAP7, AKAP8, AKAP8L, AKAP9, AKIP1, AKIRIN1, AKIRIN2, AKNA, AKNAD1, AKR1A1, AKR1B1, AKR1C1, AKR1C3, AKR1E2, AKR7A2, AKT1, AKT1S1, AKT2, AKT3, AKTIP, AL137798, AL354898,
AL583828, AL592170, ALAD, ALAS1, ALB, ALCAM, ALDH16A1, ALDH18A1, ALDH1A1, ALDH1A2, ALDH1A3, ALDH1B1, ALDH1L2, ALDH2, ALDH3A1, ALDH3A2, ALDH4A1, ALDH5A1, ALDH6A1, ALDH7A1, ALDH9A1, ALDOA, ALDOB, ALDOC, ALG1,
ALG10, ALG10B, ALG12, ALG13, ALG14, ALG2, ALG3, ALG5, ALG6, ALG8, ALG9, ALK, ALKAL2, ALKBH1, ALKBH2, ALKBH3, ALKBH4, ALKBH5, ALKBH6, ALKBH7, ALKBH8, ALLC, ALMS1, ALOX12, ALOX15,
ALOX15B, ALOX5, ALOX5AP, ALOXE3, ALPK1, ALPK2, ALPK3, ALPL, ALS2, ALS2CL, ALX1, ALYREF, AMACR, AMBP, AMBRA1, AMD1, AMDHD1, AMDHD2, AMER1, AMER3, AMFR, AMHR2, AMIGO1, AMIGO2, AMIGO3,
AMMECR1, AMMECR1L, AMN1, AMOT, AMOTL1, AMOTL2, AMPD1, AMPD2, AMPD3, AMPH, AMT, AMY1A, AMY2B, AMZ1, AMZ2, ANAPC1, ANAPC10, ANAPC11, ANAPC13, ANAPC15, ANAPC16, ANAPC2, ANAPC4, ANAPC5, ANAPC7,
ANG, ANGEL1, ANGEL2, ANGPT1, ANGPT2, ANGPT4, ANGPTL1, ANGPTL2, ANGPTL3, ANGPTL4, ANGPTL6, ANGPTL7, ANK1, ANK2, ANK3, ANKAR, ANKDD1A, ANKEF1, ANKFY1, ANKH, ANKHD1, ANKIB1, ANKK1, ANKLE1, ANKLE2,
ANKMY1, ANKMY2, ANKRA2, ANKRD1, ANKRD10, ANKRD11, ANKRD12, ANKRD13A, ANKRD13C, ANKRD13C-DT, ANKRD13D, ANKRD16, ANKRD17, ANKRD18A, ANKRD18B, ANKRD20A1, ANKRD20A4P, ANKRD22, ANKRD23, ANKRD24, ANKRD26, ANKRD27, ANKRD28, ANKRD29, ANKRD30A,
ANKRD30B, ANKRD31, ANKRD33B, ANKRD36, ANKRD36BP1, ANKRD36C, ANKRD37, ANKRD39, ANKRD40, ANKRD42, ANKRD44, ANKRD46, ANKRD49, ANKRD50, ANKRD52, ANKRD53, ANKRD54, ANKRD55, ANKRD6, ANKRD61, ANKRD9, ANKS1A, ANKS1B, ANKS3, ANKS6,
ANKZF1, ANLN, ANO1, ANO10, ANO2, ANO5, ANO6, ANO8, ANO9, ANP32A, ANP32B, ANP32E, ANPEP, ANTKMT, ANTXR1, ANTXR2, ANXA1, ANXA10, ANXA11, ANXA2, ANXA2R, ANXA3, ANXA4, ANXA5, ANXA6,
ANXA7, ANXA9, AOAH, AOC1, AOC2, AOC3, AOPEP, AOX1, AP1AR, AP1B1, AP1G1, AP1G2, AP1M1, AP1S1, AP1S2, AP1S3, AP2A1, AP2A2, AP2B1, AP2M1, AP2S1, AP3B1, AP3D1, AP3M1, AP3M2,
AP3S1, AP3S2, AP4B1, AP4E1, AP4M1, AP4S1, AP5M1, AP5S1, AP5Z1, APAF1, APBA1, APBA2, APBA3, APBB1, APBB1IP, APBB2, APBB3, APC, APCDD1, APCS, APEH, APEX1, APEX2, APH1A, APH1B,
API5, APIP, APLF, APLNR, APLP2, APMAP, APOA1, APOA2, APOB, APOBEC2, APOBEC3A, APOBEC3B, APOBEC3C, APOBEC3D, APOBEC3F, APOBEC3G, APOBEC3H, APOBEC4, APOBR, APOC1, APOC2, APOD, APOE, APOH, APOL1,
APOL2, APOL3, APOL4, APOL5, APOL6, APOLD1, APOO, APOOL, APP, APPBP2, APPL1, APPL2, APRG1, APRT, APTX, AQP1, AQP11, AQP3, AQP7, AQP9, AQR, ARAF, ARAP1, ARAP2, ARAP3,
ARB2A, ARC, ARCN1, AREG, AREL1, ARF1, ARF3, ARF4, ARF5, ARF6, ARFGAP1, ARFGAP2, ARFGAP3, ARFGEF1, ARFGEF2, ARFGEF3, ARFIP1, ARFIP2, ARFRP1, ARG1, ARG2, ARGLU1, ARHGAP1, ARHGAP10, ARHGAP11A,
ARHGAP11B, ARHGAP12, ARHGAP15, ARHGAP17, ARHGAP18, ARHGAP19, ARHGAP20, ARHGAP21, ARHGAP22, ARHGAP23, ARHGAP24, ARHGAP25, ARHGAP26, ARHGAP28, ARHGAP29, ARHGAP30, ARHGAP31, ARHGAP32, ARHGAP33, ARHGAP35, ARHGAP4, ARHGAP40, ARHGAP42, ARHGAP44, ARHGAP45,
ARHGAP5, ARHGAP6, ARHGAP9, ARHGDIA, ARHGDIB, ARHGDIG, ARHGEF1, ARHGEF10, ARHGEF10L, ARHGEF11, ARHGEF12, ARHGEF15, ARHGEF16, ARHGEF17, ARHGEF18, ARHGEF19, ARHGEF2, ARHGEF25, ARHGEF26, ARHGEF28, ARHGEF3, ARHGEF35, ARHGEF38, ARHGEF39, ARHGEF40,
ARHGEF5, ARHGEF6, ARHGEF7, ARHGEF9, ARID1A, ARID1B, ARID2, ARID3A, ARID3B, ARID4A, ARID4B, ARID5A, ARID5B, ARIH1, ARIH2, ARIH2OS, ARK2C, ARK2N, ARL1, ARL10, ARL11, ARL13A, ARL13B, ARL14EP, ARL15,
ARL16, ARL17B, ARL2, ARL2BP, ARL3, ARL4A, ARL4C, ARL4D, ARL5A, ARL5B, ARL6, ARL6IP1, ARL6IP4, ARL6IP5, ARL6IP6, ARL8A, ARL8B, ARLN, ARMC1, ARMC10, ARMC2, ARMC3, ARMC5, ARMC6, ARMC7,
ARMC8, ARMC9, ARMCX1, ARMCX2, ARMCX3, ARMCX4, ARMCX5, ARMCX6, ARMH1, ARMH3, ARMH4, ARNT, ARNT2, ARPC1A, ARPC2, ARPC3, ARPC4, ARPC5, ARPC5L, ARPIN, ARPP19, ARRB1, ARRB2, ARRDC1, ARRDC1-AS1,
ARRDC2, ARRDC3, ARRDC4, ARRDC5, ARSA, ARSB, ARSD, ARSF, ARSG, ARSH, ARSK, ART1, ART3, ART4, ARV1, ARVCF, AS3MT, ASAH1, ASAP1, ASAP2, ASAP3, ASB1, ASB10, ASB13, ASB14,
ASB16-AS1, ASB2, ASB3, ASB6, ASB7, ASB8, ASB9, ASCC1, ASCC2, ASCC3, ASCL2, ASCL3, ASCL4, ASF1A, ASF1B, ASGR1, ASGR2, ASH1L, ASH2L, ASIC3, ASIC4, ASL, ASMTL, ASNS, ASNSD1,
ASPA, ASPH, ASPHD1, ASPHD2, ASPM, ASPN, ASPRV1, ASPSCR1, ASRGL1, ASS1, ASTE1, ASTL, ASTN1, ASTN2, ASXL1, ASXL2, ATAD1, ATAD2, ATAD2B, ATAD3A, ATAD3B, ATAD5, ATAT1, ATE1, ATF1,
ATF2, ATF3, ATF4, ATF5, ATF6, ATF6B, ATF7, ATF7IP, ATF7IP2, ATG10, ATG101, ATG12, ATG13, ATG14, ATG16L1, ATG16L2, ATG2A, ATG2B, ATG3, ATG4A, ATG4B, ATG4C, ATG4D, ATG5, ATG7,
ATG9A, ATIC, ATL1, ATL2, ATL3, ATM, ATMIN, ATN1, ATOH8, ATOSA, ATOSB, ATOX1, ATP10A, ATP10D, ATP11A, ATP11B, ATP11C, ATP13A1, ATP13A2, ATP13A3, ATP13A4, ATP1A1, ATP1A1-AS1, ATP1A2, ATP1A3,
ATP1B1, ATP1B2, ATP1B3, ATP1B4, ATP23, ATP2A2, ATP2A3, ATP2B1, ATP2B2, ATP2B4, ATP2C1, ATP4B, ATP5F1A, ATP5F1B, ATP5F1C, ATP5F1D, ATP5F1E, ATP5F1EP2, ATP5IF1, ATP5MC1, ATP5MC2, ATP5MC3, ATP5ME, ATP5MF, ATP5MG,
ATP5MJ, ATP5MK, ATP5PB, ATP5PD, ATP5PF, ATP5PO, ATP6AP1, ATP6AP1L, ATP6AP2, ATP6V0A1, ATP6V0A2, ATP6V0B, ATP6V0C, ATP6V0D1, ATP6V0E1, ATP6V0E2, ATP6V1A, ATP6V1B1, ATP6V1B2, ATP6V1C1, ATP6V1C2, ATP6V1D, ATP6V1E1, ATP6V1F, ATP6V1G1,
ATP6V1H, ATP7A, ATP7B, ATP8A1, ATP8A2, ATP8B1, ATP8B2, ATP8B3, ATP8B4, ATP9A, ATP9B, ATPAF1, ATPAF2, ATPSCKMT, ATR, ATRAID, ATRIP, ATRN, ATRNL1, ATRX, ATXN1, ATXN10, ATXN1L, ATXN2, ATXN2L,
ATXN3, ATXN7, ATXN7L1, ATXN7L2, ATXN7L3, AUH, AUNIP, AUP1, AURKA, AURKAIP1, AURKB, AURKC, AUTS2, AVEN, AVIL, AVL9, AVPI1, AVPR1B, AXDND1, AXIN1, AXIN2, AXL, AZGP1, AZI2, AZIN1,
AZIN2, AZU1, B1B108, B1H0U8, B2M, B3GALNT1, B3GALNT2, B3GALT1, B3GALT2, B3GALT4, B3GALT5, B3GALT6, B3GAT1, B3GAT2, B3GAT3, B3GLCT, B3GNT1, B3GNT3, B3GNT5, B3GNT7, B3GNT8, B3GNT9, B4DH84, B4DLE8, B4DUG6,
B4GALNT3, B4GALNT4, B4GALT1, B4GALT2, B4GALT3, B4GALT4, B4GALT5, B4GALT6, B4GALT7, B5MC12, B5MCZ7, B7WPI5, B8ZZ52, B8ZZR3, B8ZZY5, B9A007, B9A019, B9D1, B9D2, BAALC, BAAT, BABAM1, BABAM2, BACE1, BACE2,
BACH1, BACH2, BAD, BAG1, BAG2, BAG3, BAG4, BAG5, BAG6, BAHCC1, BAHD1, BAIAP2, BAIAP2L1, BAIAP2L2, BAIAP3, BAK1, BAMBI, BANF1, BANF2, BANK1, BANP, BAP1, BARD1, BARHL1, BARHL2,
BASP1, BATF, BATF2, BATF3, BAX, BAZ1A, BAZ1B, BAZ2A, BAZ2B, BBC3, BBLN, BBOF1, BBOX1, BBS1, BBS10, BBS12, BBS2, BBS4, BBS5, BBS7, BBS9, BBX, BCAM, BCAN, BCAP29,
BCAP31, BCAR1, BCAR3, BCAS1, BCAS2, BCAS3, BCAS4, BCAT1, BCAT2, BCCIP, BCDIN3D, BCHE, BCKDHA, BCKDHB, BCKDK, BCL10, BCL11A, BCL11B, BCL2, BCL2A1, BCL2L1, BCL2L11, BCL2L12, BCL2L13, BCL2L14,
BCL2L15, BCL2L2, BCL3, BCL6, BCL6B, BCL7A, BCL7B, BCL7C, BCL9, BCL9L, BCLAF1, BCLAF3, BCO2, BCOR, BCORL1, BCR, BCS1L, BDH1, BDH2, BDKRB1, BDNF, BDP1, BECN1, BEGAIN, BEND2,
BEND3, BEND4, BEND5, BEND6, BEND7, BEST1, BEST3, BEST4, BET1, BET1L, BEX1, BEX2, BEX3, BEX4, BEX5, BFAR, BFSP1, BGN, BHLHA15, BHLHA9, BHLHE22, BHLHE23, BHLHE40, BHLHE41, BHMT,
BHMT2, BICC1, BICD1, BICD2, BICDL1, BICDL2, BICRA, BICRAL, BID, BIK, BIN1, BIN2, BIN3, BIRC2, BIRC3, BIRC5, BIRC6, BIRC7, BIRC8, BIVM, BKGD, BLCAP, BLK, BLM, BLMH,
BLNK, BLOC1S1, BLOC1S2, BLOC1S3, BLOC1S4, BLOC1S5, BLOC1S6, BLTP1, BLTP2, BLTP3A, BLTP3B, BLVRA, BLVRB, BLZF1, BMAL1, BMAL2, BMERB1, BMF, BMI1, BMP1, BMP2, BMP2K, BMP3, BMP4, BMP6,
BMP8A, BMP8B, BMPER, BMPR1A, BMPR1B, BMPR2, BMS1, BMX, BNIP1, BNIP2, BNIP3, BNIP3L, BNIP5, BNIPL, BOC, BOD1, BOD1L1, BOK, BOLA1, BOLA2, BOLA3, BOLL, BORA, BORCS5, BORCS6,
BORCS7, BPGM, BPHL, BPI, BPIFB6, BPIFC, BPNT1, BPNT2, BPTF, BRAF, BRAP, BRAT1, BRCA1, BRCA2, BRCC3, BRD1, BRD10, BRD2, BRD3, BRD4, BRD7, BRD8, BRD9, BRDT, BRF1,
BRF2, BRI3, BRI3BP, BRICD5, BRIP1, BRIX1, BRME1, BRMS1, BRMS1L, BROX, BRPF1, BRPF3, BRWD1, BRWD3, BSCL2, BSDC1, BSG, BSN, BST1, BST2, BSX, BTAF1, BTBD1, BTBD10, BTBD19,
BTBD2, BTBD3, BTBD6, BTBD7, BTBD8, BTBD9, BTD, BTF3, BTF3L4, BTG1, BTG2, BTG3, BTK, BTLA, BTN2A1, BTN2A2, BTN3A1, BTN3A2, BTN3A3, BTNL2, BTNL8, BTNL9, BTRC, BUB1, BUB1B,
BUB3, BUD13, BUD23, BUD31, BYSL, BZW1, BZW2, C10orf105, C10orf120, C10orf55, C10orf62, C10orf71, C10orf88, C10orf90, C11orf21, C11orf24, C11ORF48, C11orf58, C11orf65, C11orf68, C11orf71, C11orf96, C12orf42, C12orf43, C12orf57,
C12orf60, C12orf76, C14orf119, C14orf132, C14orf180, C14orf39, C14orf93, C15orf32, C15orf40, C15orf61, C15orf62, C16orf46, C16orf54, C16orf78, C16orf86, C16orf89, C16orf96, C17orf100, C17orf58, C17orf67, C17orf75, C18ORF21, C18orf32, C18orf54, C18orf63,
C19orf12, C19orf25, C19orf33, C19orf38, C19orf44, C19orf47, C19orf48P, C19orf53, C19orf81, C1D, C1GALT1, C1GALT1C1, C1orf105, C1orf115, C1orf116, C1orf122, C1orf141, C1orf159, C1orf162, C1orf174, C1orf185, C1orf198, C1orf21, C1orf216, C1orf220,
C1orf226, C1orf35, C1orf50, C1orf52, C1orf54, C1orf56, C1orf74, C1QA, C1QB, C1QBP, C1QC, C1QL2, C1QL3, C1QTNF1, C1QTNF3, C1QTNF4, C1QTNF6, C1QTNF7, C1R, C1RL, C1S, C2, C20orf144, C20orf96, C21orf58,
C21orf91, C22orf39, C22orf46P, C2CD2, C2CD2L, C2CD3, C2CD4B, C2CD5, C2orf15, C2orf42, C2orf66, C2orf68, C2orf69, C2orf76, C2orf80, C2orf81, C3, C3AR1, C3orf18, C3orf36, C3orf38, C3orf49, C3orf52, C3orf62, C3orf70,
C4BPA, C4orf33, C4orf36, C4orf46, C5, C5AR1, C5AR2, C5orf15, C5orf22, C5orf24, C5orf34, C5orf47, C5orf52, C5orf58, C5orf63, C6, C6orf118, C6orf120, C6orf136, C6orf163, C6orf47, C6orf62, C6orf89, C7, C7orf25,
C8B, C8G, C8orf33, C8orf34, C8orf44, C8orf48, C8orf58, C8orf76, C8orf82, C9, C9IZ59, C9J9V8, C9JYP6, C9orf163, C9orf40, C9orf43, C9orf72, C9orf78, C9orf85, CA1, CA11, CA13, CA14, CA2, CA4,
CA5B, CA7, CA8, CAAP1, CAB39, CAB39L, CABCOCO1, CABIN1, CABLES1, CABLES2, CABP1, CABP4, CABP5, CABP7, CACFD1, CACHD1, CACNA1C, CACNA1D, CACNA1E, CACNA1G, CACNA1S, CACNA2D1, CACNA2D3, CACNA2D4, CACNB1,
CACNB2, CACNB3, CACNB4, CACNG1, CACNG5, CACTIN, CACUL1, CACYBP, CAD, CADM1, CADM2, CADM3, CADM4, CADPS2, CAGE1, CALB2, CALCA, CALCOCO1, CALCOCO2, CALCRL, CALD1, CALHM1, CALHM2, CALHM3, CALHM4,
CALHM5, CALHM6, CALM1, CALM2, CALM3, CALML3, CALML4, CALML6, CALN1, CALR, CALU, CALY, CAMK1, CAMK1D, CAMK1G, CAMK2A, CAMK2D, CAMK2G, CAMK2N1, CAMK4, CAMKK1, CAMKK2, CAMKMT, CAMLG, CAMP,
CAMSAP1, CAMSAP2, CAMTA1, CAMTA2, CAND1, CAND2, CANT1, CANX, CAP1, CAP2, CAPG, CAPN1, CAPN10, CAPN12, CAPN13, CAPN14, CAPN15, CAPN2, CAPN3, CAPN5, CAPN6, CAPN7, CAPN8, CAPNS1, CAPRIN1,
CAPRIN2, CAPS, CAPS2, CAPZA1, CAPZA2, CAPZB, CARD10, CARD11, CARD16, CARD19, CARD6, CARD8, CARD9, CARF, CARHSP1, CARINH, CARM1, CARMIL1, CARMIL2, CARNMT1, CARNS1, CARS1, CARS2, CARTPT, CASC3,
CASD1, CASK, CASKIN2, CASP1, CASP10, CASP16P, CASP2, CASP3, CASP4, CASP5, CASP6, CASP7, CASP8, CASP9, CASQ2, CASS4, CAST, CASTOR1, CASTOR3P, CASZ1, CAT, CATIP, CATSPER2, CATSPER3, CATSPERB,
CATSPERE, CATSPERG, CATSPERQ, CATSPERZ, CAV1, CAV2, CAVIN1, CAVIN2, CAVIN3, CBFA2T2, CBFA2T3, CBFB, CBL, CBLB, CBLIF, CBLL1, CBLL2, CBLN3, CBR1, CBR3, CBR4, CBS, CBX1, CBX2, CBX3,
CBX4, CBX5, CBX6, CBX7, CBX8, CBY1, CC2D1A, CC2D1B, CC2D2A, CC2D2B, CCAR1, CCAR2, CCBE1, CCDC102A, CCDC102B, CCDC106, CCDC107, CCDC110, CCDC112, CCDC117, CCDC12, CCDC120, CCDC121, CCDC122, CCDC124,
CCDC125, CCDC126, CCDC127, CCDC13, CCDC134, CCDC136, CCDC137, CCDC138, CCDC14, CCDC140, CCDC141, CCDC142, CCDC144A, CCDC146, CCDC149, CCDC15, CCDC150, CCDC152, CCDC154, CCDC157, CCDC158, CCDC159, CCDC160, CCDC163, CCDC167,
CCDC170, CCDC171, CCDC172, CCDC174, CCDC175, CCDC178, CCDC18, CCDC180, CCDC182, CCDC184, CCDC186, CCDC190, CCDC191, CCDC198, CCDC22, CCDC24, CCDC25, CCDC28A, CCDC28B, CCDC3, CCDC30, CCDC32, CCDC34, CCDC39, CCDC40,
CCDC42, CCDC43, CCDC47, CCDC50, CCDC51, CCDC57, CCDC59, CCDC6, CCDC61, CCDC62, CCDC63, CCDC66, CCDC68, CCDC69, CCDC7, CCDC71, CCDC73, CCDC77, CCDC78, CCDC8, CCDC80, CCDC81, CCDC82, CCDC83, CCDC85A,
CCDC85B, CCDC85C, CCDC86, CCDC87, CCDC88A, CCDC88B, CCDC88C, CCDC89, CCDC9, CCDC90B, CCDC91, CCDC92, CCDC93, CCDC97, CCDC9B, CCHCR1, CCIN, CCK, CCKBR, CCL14, CCL15-CCL14, CCL18, CCL19, CCL2, CCL21,
CCL22, CCL23, CCL24, CCL28, CCL3, CCL3L1, CCL4, CCL4L1, CCL5, CCM2, CCM2L, CCN1, CCN2, CCN4, CCN5, CCNA2, CCNB1, CCNB1IP1, CCNB2, CCNB3, CCNC, CCND1, CCND2, CCND3, CCNDBP1,
CCNE1, CCNE2, CCNF, CCNG1, CCNG2, CCNH, CCNI, CCNI2, CCNJ, CCNJL, CCNK, CCNL1, CCNL2, CCNP, CCNQ, CCNT1, CCNT2, CCNY, CCNYL1, CCP110, CCPG1, CCR1, CCR10, CCR2, CCR3,
CCR4, CCR5, CCR6, CCR7, CCR9, CCRL2, CCS, CCSAP, CCSER1, CCSER2, CCT2, CCT3, CCT4, CCT5, CCT6A, CCT6B, CCT7, CCT8, CCT8L2, CCZ1B, CD101, CD109, CD14, CD151, CD160,
CD163, CD163L1, CD164, CD177, CD180, CD19, CD1A, CD1B, CD1C, CD1D, CD1E, CD2, CD200, CD200R1, CD207, CD209, CD22, CD226, CD244, CD247, CD248, CD27, CD274, CD276, CD28,
CD2AP, CD2BP2, CD300A, CD300C, CD300E, CD300LB, CD300LF, CD300LG, CD302, CD320, CD33, CD34, CD36, CD37, CD38, CD3D, CD3E, CD3G, CD4, CD40, CD40LG, CD44, CD46, CD47, CD48,
CD5, CD52, CD53, CD55, CD58, CD59, CD5L, CD6, CD63, CD68, CD69, CD7, CD72, CD74, CD79A, CD79B, CD80, CD81, CD82, CD83, CD84, CD86, CD8A, CD8B, CD9,
CD93, CD96, CD99, CD99L2, CDA, CDADC1, CDAN1, CDC123, CDC14A, CDC14B, CDC16, CDC20, CDC23, CDC25B, CDC25C, CDC26, CDC27, CDC34, CDC37, CDC37L1, CDC40, CDC42, CDC42BPA, CDC42BPB, CDC42BPG,
CDC42EP1, CDC42EP2, CDC42EP3, CDC42EP4, CDC42EP5, CDC42SE1, CDC42SE2, CDC45, CDC50A, CDC5L, CDC6, CDC7, CDC73, CDCA2, CDCA3, CDCA4, CDCA5, CDCA7, CDCA7L, CDCA8, CDCP1, CDH1, CDH11, CDH12, CDH13,
CDH16, CDH17, CDH19, CDH2, CDH20, CDH23, CDH24, CDH3, CDH4, CDH5, CDH6, CDH7, CDHR1, CDHR4, CDIN1, CDIP1, CDIPT, CDK1, CDK10, CDK11A, CDK12, CDK13, CDK14, CDK16, CDK17,
CDK18, CDK19, CDK2, CDK20, CDK2AP1, CDK2AP2, CDK3, CDK4, CDK5, CDK5R1, CDK5RAP1, CDK5RAP2, CDK5RAP3, CDK6, CDK7, CDK8, CDK9, CDKAL1, CDKL1, CDKL3, CDKL5, CDKN1A, CDKN1B, CDKN1C, CDKN2A,
CDKN2AIP, CDKN2B, CDKN2C, CDKN2D, CDKN3, CDNF, CDO1, CDON, CDPF1, CDR1, CDR2, CDR2L, CDRT15, CDRT4, CDS1, CDS2, CDT1, CDV3, CDYL, CDYL2, CEACAM1, CEACAM19, CEACAM21, CEACAM3, CEACAM4,
CEACAM5, CEACAM6, CEACAM8, CEBPB, CEBPD, CEBPE, CEBPG, CEBPZ, CEBPZOS, CECR2, CELF1, CELF2, CELF6, CELSR1, CELSR2, CELSR3, CEMIP2, CEMP1, CENATAC, CENPA, CENPB, CENPBD1P, CENPC, CENPE, CENPF,
CENPH, CENPI, CENPK, CENPL, CENPM, CENPN, CENPO, CENPQ, CENPS-CORT, CENPT, CENPU, CENPV, CENPW, CEP104, CEP112, CEP120, CEP126, CEP128, CEP131, CEP135, CEP15, CEP152, CEP162, CEP164, CEP170,
CEP170B, CEP19, CEP192, CEP20, CEP250, CEP290, CEP295, CEP350, CEP41, CEP43, CEP44, CEP55, CEP57, CEP57L1, CEP63, CEP68, CEP70, CEP72, CEP76, CEP78, CEP83, CEP85, CEP85L, CEP89, CEP97,
CEPT1, CERCAM, CERK, CERKL, CERS2, CERS3, CERS4, CERS5, CERS6, CERT1, CES1, CES2, CES3, CES4A, CES5A, CETN1, CETN2, CETN3, CETP, CFAP107, CFAP119, CFAP126, CFAP141, CFAP144, CFAP144P1,
CFAP157, CFAP20, CFAP251, CFAP263, CFAP298, CFAP299, CFAP300, CFAP36, CFAP410, CFAP418, CFAP44, CFAP45, CFAP46, CFAP52, CFAP53, CFAP54, CFAP61, CFAP68, CFAP69, CFAP70, CFAP77, CFAP90, CFAP91, CFAP92, CFAP95,
CFAP96, CFAP97, CFB, CFD, CFDP1, CFH, CFHR1, CFI, CFL1, CFL2, CFLAR, CFP, CGAS, CGGBP1, CGN, CGREF1, CGRRF1, CH25H, CHAC1, CHAC2, CHAD, CHADL, CHAF1A, CHAF1B, CHAMP1,
CHCHD1, CHCHD2, CHCHD3, CHCHD4, CHCHD5, CHCHD6, CHCHD7, CHD1, CHD1L, CHD2, CHD3, CHD4, CHD5, CHD6, CHD7, CHD8, CHD9, CHDH, CHEK1, CHEK2, CHERP, CHFR, CHGB, CHI3L1, CHI3L2,
CHIA, CHIC1, CHIC2, CHID1, CHIT1, CHKA, CHL1, CHLSN, CHM, CHML, CHMP1A, CHMP2A, CHMP2B, CHMP3, CHMP4A, CHMP4B, CHMP4C, CHMP5, CHMP6, CHMP7, CHN1, CHN2, CHODL, CHORDC1, CHP1,
CHP2, CHPF, CHPF2, CHPT1, CHRAC1, CHRD, CHRDL1, CHRDL2, CHRM2, CHRM3, CHRM4, CHRNA4, CHRNA7, CHRNB1, CHST1, CHST10, CHST11, CHST12, CHST13, CHST14, CHST15, CHST2, CHST3, CHST7, CHST9,
CHSY1, CHSY3, CHTF18, CHTF8, CHTOP, CHUK, CHURC1-FNTB, CIAO1, CIAO2A, CIAO2B, CIAO3, CIAPIN1, CIART, CIB1, CIB2, CIB3, CIBAR1, CIC, CIDEB, CIDEC, CIITA, CILK1, CILP2, CIMAP1A, CIMAP1B,
CIMAP1C, CIMAP1D, CIMAP3, CIMIP2A, CINP, CIP2A, CIPC, CIRBP, CIRSR, CISD1, CISD2, CISD3, CISH, CIT, CITED2, CITED4, CIZ1, CKAP2, CKAP2L, CKAP4, CKAP5, CKB, CKLF, CKMT1B, CKMT2,
CKS1B, CKS2, CLASP1, CLASP2, CLASRP, CLBA1, CLC, CLCA4, CLCC1, CLCF1, CLCN2, CLCN3, CLCN4, CLCN5, CLCN6, CLCN7, CLCNKA, CLCNKB, CLDN11, CLDN12, CLDN15, CLDN18, CLDN20, CLDN5, CLDN7,
CLDND1, CLDND2, CLEC10A, CLEC11A, CLEC12A, CLEC14A, CLEC16A, CLEC17A, CLEC18A, CLEC18B, CLEC18C, CLEC1A, CLEC1B, CLEC2B, CLEC2D, CLEC3B, CLEC4A, CLEC4C, CLEC4D, CLEC4E, CLEC4F, CLEC7A, CLEC9A, CLECL1, CLHC1,
CLIC1, CLIC2, CLIC3, CLIC4, CLIC5, CLIC6, CLINT1, CLIP1, CLIP2, CLIP3, CLIP4, CLK1, CLK2, CLK3, CLK4, CLMB, CLMN, CLMP, CLN3, CLN5, CLN6, CLN8, CLNK, CLNS1A, CLOCK,
CLP1, CLPB, CLPP, CLPSL2, CLPTM1, CLPTM1L, CLPX, CLRN1, CLRN3, CLSPN, CLSTN1, CLSTN3, CLTA, CLTB, CLTC, CLU, CLUH, CLUL1, CLXN, CLYBL, CMAHP, CMAS, CMBL, CMC1, CMC2,
CMC4, CMIP, CMKLR1, CMKLR2, CMPK1, CMPK2, CMSS1, CMTM1, CMTM2, CMTM3, CMTM4, CMTM5, CMTM6, CMTM7, CMTR1, CMTR2, CMYA5, CNBD2, CNBP, CNDP2, CNEP1R1, CNFN, CNGA1, CNIH1, CNIH3,
CNIH4, CNKSR1, CNKSR2, CNKSR3, CNN1, CNN2, CNN3, CNNM2, CNNM3, CNNM4, CNOT1, CNOT10, CNOT11, CNOT12, CNOT2, CNOT3, CNOT4, CNOT6, CNOT6L, CNOT7, CNOT8, CNOT9, CNP, CNPPD1, CNPY1,
CNPY2, CNPY3, CNPY4, CNR1, CNR2, CNRIP1, CNST, CNTD1, CNTF, CNTFR, CNTLN, CNTN1, CNTN3, CNTN4, CNTN5, CNTNAP1, CNTNAP3, CNTNAP3B, CNTRL, CNTROB, COA1, COA3, COA4, COA5, COA6,
COA7, COASY, COBL, COBLL1, COCH, COG1, COG2, COG3, COG4, COG5, COG6, COG7, COG8, COIL, COL10A1, COL11A1, COL12A1, COL13A1, COL14A1, COL15A1, COL16A1, COL17A1, COL18A1, COL19A1, COL1A1,
COL1A2, COL20A1, COL21A1, COL23A1, COL25A1, COL27A1, COL3A1, COL4A1, COL4A2, COL4A3, COL4A4, COL4A5, COL5A1, COL5A2, COL6A1, COL6A2, COL6A3, COL6A6, COL7A1, COL8A1, COL8A2, COL9A2, COL9A3, COLCA1, COLEC10,
COLEC11, COLEC12, COLGALT1, COLGALT2, COLQ, COMMD1, COMMD10, COMMD2, COMMD3, COMMD4, COMMD5, COMMD6, COMMD7, COMMD8, COMMD9, COMT, COMTD1, COP1, COPA, COPB1, COPB2, COPE, COPG1, COPG2, COPRS,
COPS2, COPS3, COPS4, COPS5, COPS6, COPS7A, COPS7B, COPS8, COPS9, COPZ1, COPZ2, COQ10A, COQ10B, COQ2, COQ3, COQ4, COQ5, COQ6, COQ7, COQ8A, COQ8B, COQ9, CORIN, CORO1A, CORO1B,
CORO1C, CORO2A, CORO2B, CORO6, CORO7-PAM16, COTL1, COX10, COX11, COX14, COX15, COX16, COX17, COX18, COX19, COX20, COX4I1, COX5A, COX5B, COX6A1, COX6A1P2, COX6B1, COX6C, COX7A1, COX7A2, COX7A2L,
COX7B, COX7C, COX8A, COXFA4, COXFA4L2, CP, CPA1, CPA2, CPA3, CPA4, CPAMD8, CPAP, CPB1, CPB2, CPD, CPE, CPEB1, CPEB2, CPEB3, CPEB4, CPED1, CPLANE1, CPLANE2, CPLX1, CPLX3,
CPM, CPN2, CPNE1, CPNE2, CPNE3, CPNE4, CPNE5, CPNE7, CPNE8, CPOX, CPPED1, CPQ, CPS1, CPSF1, CPSF2, CPSF3, CPSF4, CPSF4L, CPSF6, CPSF7, CPT1A, CPT1B, CPT1C, CPT2, CPTP,
CPVL, CPXCR1, CPXM1, CPXM2, CR1, CR1L, CR2, CRABP1, CRABP2, CRACD, CRACDL, CRACR2A, CRACR2B, CRADD, CRAMP1, CRAT, CRB3, CRBN, CRCP, CREB1, CREB3, CREB3L1, CREB3L2, CREB3L3, CREB3L4,
CREB5, CREBBP, CREBL2, CREBRF, CREBZF, CREG1, CRELD1, CRELD2, CREM, CRHBP, CRIM1, CRIP1, CRIP2, CRIP3, CRIPAK, CRIPT, CRIPTO, CRISP3, CRISPLD1, CRISPLD2, CRK, CRKL, CRLF1, CRLF3, CRLS1,
CRMP1, CRNKL1, CROCC, CROT, CRP, CRPPA, CRTAM, CRTAP, CRTC1, CRTC2, CRTC3, CRX, CRY1, CRY2, CRYAB, CRYBA2, CRYBB2, CRYBG1, CRYBG2, CRYBG3, CRYGS, CRYL1, CRYZ, CRYZL1, CS,
CSAD, CSDC2, CSDE1, CSE1L, CSF1, CSF1R, CSF2RA, CSF2RB, CSF3, CSF3R, CSGALNACT1, CSGALNACT2, CSH2, CSK, CSKMT, CSMD2, CSNK1A1, CSNK1A1L, CSNK1D, CSNK1E, CSNK1G1, CSNK1G2, CSNK1G3, CSNK2A1, CSNK2A2,
CSPG4, CSPP1, CSRNP1, CSRNP2, CSRNP3, CSRP1, CSRP2, CST3, CST7, CST9, CSTA, CSTB, CSTF1, CSTF2, CSTF2T, CSTF3, CSTPP1, CT83, CTAGE1, CTAGE4, CTAGE8, CTBP1, CTBP2, CTBS, CTC1
